M. musculus
Mus musculus, miEAA, MirGeneDB node locus precursor

microRNAs (50):
- mmu-mir-465b-1
- mmu-mir-3073b
- mmu-mir-7220
- mmu-mir-1964
- mmu-mir-5626
- mmu-mir-1960
- mmu-mir-3066
- mmu-mir-470
- mmu-mir-1930
- mmu-mir-3081
- mmu-mir-3079
- mmu-mir-3061
- mmu-mir-1948
- mmu-mir-465c-2
- mmu-mir-219c
- mmu-mir-701
- mmu-mir-3067
- mmu-mir-465b-2
- mmu-mir-5621
- mmu-mir-465a
- mmu-mir-1933
- mmu-mir-465c-1
- mmu-mir-7647
- mmu-mir-3060
- mmu-mir-1934
- mmu-mir-1943
- mmu-mir-3090
- mmu-mir-3073a
- mmu-mir-3093
- mmu-mir-7211
- mmu-mir-1198
- mmu-mir-1953
- mmu-mir-3110
- mmu-mir-3091
- mmu-mir-3058
- mmu-mir-1958
- mmu-mir-3057
- mmu-mir-3092
- mmu-mir-1947
- mmu-mir-3109
- mmu-mir-3080
- mmu-mir-3101
- mmu-mir-3086
- mmu-mir-3095
- mmu-mir-1941
- mmu-mir-1929
- mmu-mir-3098
- mmu-mir-883b
- mmu-mir-465d
- mmu-mir-3105
